external auditory canal aplasia/hypoplasia
Homo sapiens, GenCC gene-disease validity submissions

Identifier: MONDO:0015385

Genes (1):
- TSHZ1 (teashirt zinc finger homeobox 1): supportive (autosomal dominant, Orphanet) PMID:22152683
